Organism: Mus musculus
Source: Enrichr library MGI Mammalian Phenotype Level 4 2024
Set type: genes associated with a phenotype
Resource: http://www.informatics.jax.org/

Genes (52):
Ajuba, Atp7a, Bmpr1b, C1qc, Cckbr, Clp1, Col1a1, Col4a2, Col7a1, Csf1, Dnah11, Dnase1l2, Dync2h1, Eda, En1, Fam91a1, Fbn2, Fgf20, Flvcr1, Fmn1, Gdf5, Hoxa13, Hoxd13, Il2rb, Jag2,
Kl, Krt10, Krt5, Lama5, Mdga2, Megf8, Mks1, Mtmr2, Mysm1, Nabp2, Nt5dc2, Nup37, Pcsk5, Pitx1, Rabl2, Ror2, Rpl38, Rspo2, Sc5d, Shank3, Shh, Slc36a2, Slurp1, Tmpo, Twist1,
Wnt5a, Zbtb16

Gene set: Abnormal Autopod Morphology MP:0000572
